# double-strand break repair via break-induced replication

Organism: Drosophila melanogaster
Source: Gene Ontology annotations
Aspect: biological process
Evidence codes: IBA biological aspect of ancestor; IEA electronic annotation; IMP mutant phenotype

The error-free repair of a double-strand break in DNA in which the centromere-proximal end of a broken chromosome searches for a homologous region in an intact chromosome. DNA synthesis initiates from the 3' end of the invading DNA strand, using the intact chromosome as the template, and progresses to the end of the chromosome.

Genes annotated directly (3):
- PolD3 (DNA polymerase delta subunit 3): involved in, IMP PMID:31053594
- Pif1 (Pif1 DNA helicase): involved in, IMP PMID:31053594
- mus81 (mus81): involved in, IBA; IEA

Genes annotated directly: involved in, IBA (10):
- Cdc45 (Cell division cycle 45)
- dpa (disc proliferation abnormal)
- Mcm2 (Minichromosome maintenance 2)
- Mcm3 (Minichromosome maintenance 3)
- Mcm5 (Minichromosome maintenance 5)
- Mcm6 (Minichromosome maintenance 6)
- Mcm7 (Minichromosome maintenance 7)
- mei-218 (meiotic 218)
- Psf2 (Partner of Sld Five 2)
- Sld5 (Sld5)

Identifier: GO:0000727
Parent terms: is a double-strand break repair via homologous recombination
